# BBX (BBX high mobility group box domain containing)

Organism: Homo sapiens
Source: ChEA3 tissue library, lymphatic
Content: genes co-expressed with the factor in samples of this tissue

Co-expressed genes (300):
DHX36, RNF169, MGA, KDM5A, XRN1, ZNF148, CCDC186, MED13, WAPL, ICE1, AFF4, ZBTB24, RANBP2, PHC3, ARFGEF1, SECISBP2L, CEP350, ZDHHC2, RALGAPA1, RC3H1, BPTF, JMJD1C, ATP11B, CEP97, DDX18,
NSD1, RAB3IP, NIPBL, ITCH, RSF1, TRIP12, GSK3B, ST7L, TASOR, CHD6, IFNAR1, ATP7A, ANKRD17, TRIP11, NAA25, UHMK1, SCAF11, PRRC2C, PTCD2, ASXL2, ZNF264, ASH1L, DICER1, ZNF652, CREBRF,
AHCTF1, ZNF800, AGO3, PHF3, TUT7, SBNO1, ARID4B, ALMS1, DMXL1, ARHGAP5, FNIP1, FRS2, MED1, REST, MLH3, VCPIP1, USP34, NUFIP2, LCLAT1, PHIP, SMCR8, UTP23, ZNF253, PIAS1, SIN3A,
POU2F1, DTX3L, UBR5, VIRMA, SCAF8, SETD2, PDE12, ZNF621, FRYL, LNPEP, CHD9, GCC2, ACAP2, BRD10, ZNF675, ELK4, HELB, ZNF568, OSBPL8, APPL1, RFX7, FBXL4, MTR, TET2, BRWD1,
FAM120C, CPSF2, PHLPP2, ZNF510, DCAF10, CHD2, CSNK1G3, ZBTB37, PIK3C3, LIN7C, GSTCD, MAP3K2, SUMO2P8, COG5, ZNF43, ZNF626, ZNF527, ZNF329, ZNF585A, TAOK3, ZNF708, PIKFYVE, DDX6, KAT6A, SPG11,
FAM13B, MKLN1, GOLGB1, APAF1, RP11-568G11.4, VPS13B, OXSR1, DBT, USF3, TGS1, ARMC8, RICTOR, PURA, NUP153, BRWD3, RP5-1100E15.4, FBXL20, SLFN5, NF1, CHD8, PRR14L, ZNF430, ZNF623, ZNF616, MYO9A,
AP4E1, UBXN7, USP24, ZBTB11, SNX27, CRNKL1, ERBIN, AC104058.1, CRKL, ABHD18, ZNF585B, SLC30A6, TCEANC2, KIAA1143, LMAN1, MTMR9, VPS4B, SELENOI, NIN, ZCCHC2, ZNF37A, TNRC6B, ICE2, USP32, RALGAPB,
SMCHD1, RIF1, RP11-397P13.6, PWWP2A, WNK1, ZNF542P, GPATCH2, TOGARAM1, ZNF518B, CLASP2, INPP5F, CYB5R5, TCP11L2, MYCBP2, CTD-2339M3.1, NUP98, UBR1, GTF2A1, RBM27, HIVEP1, STAM2, ANKH, RPL39P28, CLASP1, SNRNP48,
KMT2A, BAZ1A, EPC2, SLC16A7, KANSL1, ASCC1, RP11-201O14.1, AKAP10, ERGIC2, ZBTB20, NEK4, TYW5, ANKRD12, SLC30A7, WDR20, RP11-627K11.3, ZNF776, CNOT1, RP11-767N6.2, CCNT1, SMC5, BOD1L1, BAZ1B, ASB7, KMT2E,
CARF, SRFBP1, USP37, TNKS2, PIGCP1, ZNF350, ZNF644, ZNF396, BCLAF1, CSPP1, SOCS4, RAD51B, SUDS3, MTDH, ELF1, BDP1, POLK, NR3C1, RBM41, RP11-123N4.4, STAG1, CTD-2245F17.3, TUT4, TPR, ESCO1,
ANKIB1, CTD-2007N20.1, ZBTB41, AIG1P1, CHM, ZNF268, SMAD4, IQGAP1, SFMBT1, RP11-244H3.4, PHF20, TLR1, INTS2, ZNF471, ARID4A, VPS13D, ZFX, TMEM192, NPAT, AP1G1, APPBP2, CENPC, PATJ, RO60, PCNX4,
DNAJC10, DENND4A, ADNP, BLTP1, KMT2C, ATXN7L1, USP9X, PANK3, VPS13C, BICRAL, ZNF252P, TBC1D5, APC, EIF2AK2, MBD5, P2RY10, BRAF, ZFR, AGO1, ZNF492, MSH3, ZNF233, POGK, LEMD3, PLAG1
